Organism: Gallus gallus
Source: Gene Ontology annotations
Aspect: biological process
Evidence codes: IBA biological aspect of ancestor; IEA electronic annotation

Genes annotated directly (1):
- PICK1 (protein interacting with PRKCA 1): involved in, IBA

Genes annotated directly: involved in, IEA (10):
- CD63 (CD63 molecule)
- SFRP4 (secreted frizzled related protein 4)
- INSR (insulin receptor)
- EGF (epidermal growth factor)
- TBC1D5 (TBC1 domain family member 5)
- LOC107051449 (beta-arrestin-1)
- FMR1 (Fragile X messenger ribonucleoprotein 1)
- GREM1 (gremlin 1, DAN family BMP antagonist)
- ATAD1 (ATPase family, AAA domain containing 1)
- PCSK9 (proprotein convertase subtilisin/kexin type 9)

GO term: positive regulation of receptor internalization
Any process that activates or increases the frequency, rate or extent of receptor internalization.
Identifier: GO:0002092
Synonyms: up regulation of receptor internalization; up-regulation of receptor internalization; upregulation of receptor internalization
Parent terms: is a regulation of receptor internalization; is a positive regulation of receptor-mediated endocytosis
Regulates: positively regulates receptor internalization
